Gene set: dwarfism
Species: Homo sapiens
Database: Harmonizome dataset GeneRIF Biological Term Annotations
Set type: biological term
Association: gene-biological term associations from literature-supported statements describing functions of genes
Measurement: association by literature curation

Genes (18):
- CENPE (centromere protein E)
- COL2A1 (collagen type II alpha 1 chain)
- FGFR3 (fibroblast growth factor receptor 3)
- GHRHR (growth hormone releasing hormone receptor)
- HIP1 (huntingtin interacting protein 1)
- HIP1R (huntingtin interacting protein 1 related)
- LARP7 (La ribonucleoprotein 7, transcriptional regulator)
- LIG4 (DNA ligase 4)
- NSMCE2 (NSE2 SUMO ligase component of SMC5/6 complex)
- ORC1 (origin recognition complex subunit 1)
- PCNT (pericentrin)
- PLCG1 (phospholipase C gamma 1)
- POC1A (POC1 centriolar protein A)
- RB1CC1 (RB1 inducible coiled-coil 1)
- RNU4ATAC (RNA, U4atac small nuclear)
- SHOX (SHOX homeobox)
- STAT1 (signal transducer and activator of transcription 1)
- STC1 (stanniocalcin 1)
